# MP:0003148 decreased cochlear coiling

Organism: Mus musculus
Source: Enrichr library MGI Mammalian Phenotype 2017
Set type: genes associated with a phenotype

Genes (15):
Vangl2 Lmo4 Nog Sox2 Fgf3 Gata3 Slc26a4 Eya1 Pax3 Pax2 Six1 Ror1 Gbx2 Zeb1 Pou3f4
